Organism: Mus musculus
Source: Gene Ontology annotations
Aspect: cellular component
Evidence codes: IDA direct assay; IMP mutant phenotype

Genes annotated directly (2):
- Tnn (tenascin N): located in, IDA PMID:12812753
- Mical1 (microtubule associated monooxygenase, calponin and LIM domain containing 1): located in, IMP PMID:25007825

GO term: hippocampal mossy fiber expansion
Synaptic expansion of hippocampal mossy fiber axon that makes contact with the thorny excrescences of hippocampal CA3 pyramidal cell dendrites.
Identifier: GO:1990026
Parent terms: is a terminal bouton; part of hippocampal mossy fiber
